Organism: Homo sapiens
Source: Harmonizome dataset ENCODE Transcription Factor Binding Site Profiles
Set type: transcription factor binding site profile
Association: gene-transcription factor binding site profile associations by binding of transcription factor near transcription start site of gene in cell line
Measurement: transcription factor DNA-binding by ChIP-seq

Genes (2734):
LOC339593, BAIAP2L1, B4GALNT1, PCBP1-AS1, STUM, CD22, TEX55, ANXA2P2, KAT5, PTH2R, LOC284009, TTLL11, MAGEH1, BCL2L1, CEACAM1, TMSB15B, RND2, COX6A1, RPGR, GRK5, PPARD, RARS1, VASP, ARHGAP4, SP1,
MIF4GD, TNFRSF10D, LOC100507501, SPATA24, ITGB2, NTAQ1, TRMT112, MLLT10P1, BOD1, HSD3B7, MIR3158-2, FTSJ1, CEBPB, C1S, BCL2L14, ATP2B4, RHCG, RPP25L, BNIP2, TYSND1, MIR26A1, STAT6, XKR8, MIR759, MYO1B,
FXN, TASOR2, LOC100652770, DNM2, CRELD1, TMEM80, SNORD60, PCDH15, TP53BP1, UBR5, NR2F1, TNS2, C1R, MAF, TRPC4, KCNJ3, SOCS2, ERLIN2, PLEC, DECR1, FRS3, CCDC71L, GSS, STYK1, LDHC,
ABCA15P, CORIN, MITD1, TRAM2, DRD1, LINC02210, ZFTA, LIG4, KIF26B, ELK4, MIR4536-1, TACSTD2, FAM162A, FUCA1, MAPK8IP3, PPP1R42, SRD5A3, RAB5IF, ACSL3, RNU4ATAC, FKBP8, C1RL, RIN1, LYL1, HMCN1,
MRPL17, MACF1, IL1RAPL1, SNX18, MAST4, HCN3, TENT5A, CDC20, EDAR, ASB6, ETS2, RAI1, SEMA3C, NR4A1, RIPK4, NMB, CYB561, LOC100294362, TMEM63A, SPATA2L, LINC00612, TMEM41A, GFI1B, HOOK2, DLEC1,
DNLZ, QPCTL, TBC1D8, MRGPRX4, LINC01621, ZNF319, MIR200C, ARK2N, NCOR1, MAN2C1, E4F1, PTPRU, MIR4291, BZW1, MED13L, PPFIA1, TMEM141, ARHGAP29, MIR1915HG, BCS1L, COL23A1, ZNF282, LAMC2, ZNF684, SLC25A5,
ELAVL3, MIR4531, ALDH1A2, SENP3-EIF4A1, COL11A1, TIMM22, POLR2D, RGS20, DPP8, GLUD2, VIPAS39, NEK8, PSORS1C2, AOC2, TAF1C, SPEF2, ZNF425, IDH1, SOD2, LOC283731, ZNF747, HOXB5, ZNF284, YOD1, VWA2,
RNF126, MANEAL, CFAP299, RAB27A, CATSPERZ, BCO2, GHRLOS, TCTN3, ARRDC3, FNDC8, LRRC49, LINC00160, MYOF, MESP1, SPOCK1, FNTB, IGFBP6, PCDHB7, TBC1D1, PACS1, NPR1, SSTR5, SLCO4C1, RASGEF1A, UTP3,
CEMIP, MC3R, SPHK1, DNAJC5B, MIR4709, EHD2, ABR, GPRC5A, LPA, SEC14L1, SLC10A3, APOE, PTP4A2, LINC00222, DGAT2, MIR4472-2, GRWD1, PPRC1, NUGGC, ELOVL4, SGMS1, MIR615, PLEKHA3, DAZAP1, MEGF8,
FITM2, CEMIP2, TPTE2P6, KIAA1671, ALDH7A1, MIR153-1, ANKRD13B, C5AR2, POLR1F, KCNH1, CPED1, MYO1H, ADK, CDK5RAP1, ARMC12, PKN1, KLHL12, PEG10, PTBP3, NHS, PCDHB17P, M6PR, RASIP1, RAVER2, FAM50B,
NRN1L, GABRB1, PREX1, FBXO34, CCDC85A, SUOX, AGO2, VWC2L, NUP205, DHX8, P2RY13, PCDHGB7, POLR3E, FSIP2, MIR4743, ARHGEF40, CEP85, FAM220A, DEF6, ZSCAN20, LOC646938, GRIN3B, FGF7, CT62, ADCK5,
KLF10, SPRY4, RBM4B, DTX4, STK38L, PRSS23, DIAPH1, SSH2, CADM1, BPTF, WNK1, AP5S1, MARCHF3, PPM1J, RTN4RL2, TEX264, PDLIM1, MIR769, MTX1, ATXN1, ZNF503, PLEKHA6, SNORA14A, DOC2GP, DAPK2,
HTR1E, DAGLA, TFE3, METAP1, FAM151B, TELO2, SEMA5A, LOC100505549, LOC150935, MEST, SNORD8, RSPO2, CAMK2D, GTF2I, PSTPIP2, SNAI1, TMEM168, TACR1, PMEPA1, MET, NOL4L, ZNF839, WFDC2, WDR41, UGT1A5,
THBS1, TRIB1, CD300LG, SCN5A, ORC1, PHKG1, DRC12, HOXA5, NWD2, VSX1, CFP, FZD8, TMEM229B, RGS9, ARTN, CBX6, RBM17, NPC1, CTHRC1, ERBB3, CDC20B, CSNK1A1, FKBP7, CPSF1, QRICH1,
THAP10, ARF6, GABRA5, SLC25A10, CDC42EP2, AQP6, SMOC1, SELL, PHTF2, PRICKLE4, FANCF, CUX1, CTSL, ARV1, CEP120, MYEOV, SPTB, CMPK2, KCND2, RHOV, MIR3124, MYLIP, U2AF2, TMEM185B, SYT17,
ZNF767P, TSR2, SDC1, EHD3, UBE3D, ANTXR1, ATP8B2, ACSM1, CAPN1, SLC9A1, SLC29A3, SCRN2, DUSP10, PCDHB4, GRIK2, SLC9C1, AMZ1, SLIT3, LOC100132111, ZCCHC18, CHST15, LGR6, NAA20, SMTN, SLC25A19,
IPO13, DPY19L1, C16orf86, MAN2A2, NUDT17, TPTE2P1, GCH1, MIR1224, ATF1, MBD2, EPC1, TMSB15A, TSHR, SPOPL, SLC60A2, TRABD2A, KLK10, TLR10, STK10, LETM2, MIR614, SIK2, RBIS, ZNF250, CPNE4,
CFAP157, BATF, THAP8, NPTX1, PCDHB13, FCHSD2, STAM2, PPP5C, WDR62, ADISSP, PTPRK, LOC100505978, SARS2, NTMT1, CDR2L, CDH22, TRIQK, MEGF11, TPD52L2, LUZP2, PCDHGA12, MYCN, SNORD1C, MIR22, LINGO1,
C20orf203, SMAGP, CNTFR, APMAP, NOL4, PLRG1, ALKBH1, TNFAIP8L2-SCNM1, CBL, JUN, IKZF2, NOP10, CEACAM5, CTSO, CD1B, GBX2, LIMD1, CCDC171, MYL9, MIR4505, PPP1CB, MCM3AP, VTRNA1-2, EPB41L5, CRY1,
LRRTM4, SLITRK6, CATIP, OR2A14, ZBTB11, MGC16025, SLC12A5, CCL27, ANKRD18A, KHNYN, FJX1, CEACAM8, PCDHAC1, MIR4540, MRPL58, FGFBP3, SLC31A2, PIGL, ALAD, LPCAT3, ITGA3, PRMT5, KLF5, SCARNA2, ANKLE1,
DIP2B, MAP4K5, CACNA1S, ZC3H10, C1QBP, SPICE1, SLC27A2, LRRC10B, SCGB2A2, OTULINL, ECHDC2, CIB3, MYLK-AS1, CLTB, DNMT3A, ARAF, SMIM5, FREM2, DVL1, CGN, IRF9, LRRC71, MED12L, GPER1, PCDHB3,
AKAP8L, SMIM3, IGSF9, MCIDAS, ZFP14, GMIP, CSPP1, P3H4, MICAL2, FAM201A, PPP3R1, ST6GALNAC2, BMF, TRAPPC5, DOCK8-AS1, ELMO3, GPR37, TMCC2, VIP, PHLDA2, CD300LB, LINC00324, CRABP2, DTL, PKN3,
MAFB, DUSP16, COL27A1, PEDS1, POP7, DLG5, LRFN2, CFAP210, SLC30A1, SYT8, FAM174B, PIM2, PDS5A, LOC93622, HAUS7, KCNQ3, CCDC85C, PCGEM1, COL1A1, MIR3158-1, JPH1, KCNF1, CERK, AJUBA, NEO1,
GJD3, CSNK1G1, SLC9A7, USP2, NDUFB9, ESPL1, RPL10, EFR3B, GPR149, KLHDC10, CREM, TSPAN16, KIF26A, CDK5RAP3, HMGCLL1, FBXO43, PLCB1, EYA3, POU2F3, SCGB1D2, B3GLCT, STIM1, C12orf56, SLC14A1, BLVRB,
SNTG1, SOCS3, N4BP2, CARM1, SSBP1, ZNHIT2, CD55, KRT8, ABCC5, FBXL19-AS1, SLC25A29, CIAO1, ARF5, MIR1323, IFNG, PHACTR4, TPM4, RRM2, ARFGAP2, SPG11, SLC25A51, NCBP2, RHOD, DLK2, CDH24,
ELFN1, CDC73, GSTP1, LOC100505622, GDPD1, CNEP1R1, LINC02716, SGPL1, CD164, LOC283335, SH3GL3, TIPARP-AS1, RRBP1, ARFRP1, URI1, THRB, RAD52, ITGA1, MIR29A, ECI1, TFG, SLC5A10, HINT3, LOC143188, IFT38,
DHRS13, PSMC3IP, ARL15, LPCAT4, GADD45B, KCTD15, CFAP68, ADRM1, MRPL4, PCDHA13, SMIM19, SPG7, NAA38, ARAP1, HDAC10, ATL3, HDAC7, LOC285847, MS4A6E, GFM1, MIR1243, COA1, TMEM65, MAPK9, PCDHGA10,
TSPAN6, TMEM161A, SNX22, HPD, WDR18, CD14, PDE11A, SCGB1C1, HSD17B14, SDF2L1, CIB2, TNFRSF21, IRGQ, ZNF34, SYS1-DBNDD2, GHR, HSD17B10, MRPS12, TMEM267, CD80, PARL, FANCI, SLC25A48, PLCD3, NPR3,
NCAM2, HCN1, SCMH1, RABAC1, DSEL, TOMM40L, TMEM170A, SFTPA1, MIR33B, LOC100130264, TRIOBP, RGMA, NEBL, MIR21, C1orf56, GOLT1A, C12orf57, ZSCAN25, ANKRD10, PPP3CA-DT, CFLAR-AS1, SECISBP2L, PSMG2, LINC00574, H19,
SNRPE, SLC6A17, KYNU, CFAP77, PHOSPHO2-KLHL23, ABHD14A-ACY1, DPYSL5, BRD8, TMEM219, HNF1A-AS1, PDRG1, LASP1, DOCK8, TMC7, SLC26A5, FKBP11, CASP8, TMEM167B, ASB9P1, TRAPPC2L, MNAT1, SHROOM1, ZNF142, PCDHGB5, DOK2,
LOXHD1, DMXL2, USB1, ULK3, EPN3, PPIB, PTHLH, STX16-NPEPL1, DHRS4, SLC30A5, CGNL1, SNORD126, ALCAM, ATF7IP, TMPRSS13, ADAP1, THBS3, HDAC1, ISG20L2, RHOQ, DDIT4, BRS3, KHK, MTFR1, KEL,
ETV1, ADRA1D, MYL12A, IL6R, JMJD1C, DDX18, SGCE, LIX1, RASD1, NACA4P, TONSL, OS9, TBX10, LMTK2, LRP10, DARS2, HIGD1C, SLC37A4, SLC38A10, PLK4, MARCKS, IQCN, PINK1, PTPN6, NHLRC1,
KLHDC9, AAA1, AVPR1A, BRWD1-AS1, MAPK14, ZNF843, WASL, COL13A1, TBX1, PTRHD1, RGCC, F10, ANKRD19P, MIR101-1, ELAPOR1, ADAM12, GINM1, TREX1, INSR, TMPO, PCNAP1, OTOP2, LMOD3, TMEM45A, ANKRD36B,
CHST13, ARRB2, BACE1, CENPL, XYLB, MALL, THADA, NEK1, MYC, LOC653486, RBM47, LRIG2, KLHL27, SNORA37, LRP5L, PUM2, MRGPRG-AS1, FAM194C, LOC284837, ORAI1, JADE1, PPFIBP2, LGI4, SLC52A3, CCNF,
NFE2L2, SLC20A2, KCNA2, BCR, NCKIPSD, EFNB2, MAPK3, MPV17, CASP10, PCDHB10, GRPR, SYCP2, CENPO, FAM227B, SLC16A14, SACK1A, F13B, TNS1, NCOR2, RAD51L3-RFFL, LOC440117, CCDC42, ZNF576, IVNS1ABP, TTLL1,
ABHD14B, LDAF1, ESRRA, MIR638, PGBD2, WAPL, MRPL34, UBE2W, FSCB, B3GNT2, ISOC1, PDGFRA, LYSMD3, MIR4695, SNAPC4, TTC33, PCDHB2, MIR3613, DKK2, SULF2, GGTA1P, CDC42SE1, GLCE, SULT1A2, CRB2,
LIMK2, SOST, INPP1, CASKIN1, CCDC124, SAA3P, IDUA, SPATA20, FBXO7, PPM1F, ISY1, GUCY2EP, EDN1, VPS36, COPS5, CCN2, PPIF, BASP1, RPS6KA1, NABP2, ADCY4, LHFPL2, LOC154449, ADRA1B, MIR548W,
NXN, ADAMTSL2, ZNF778, SMPD4, DMTN, INSL6, ATP6V0CP3, DLL3, MIRLET7I, LSR, GPR160, RNASE1, CHAF1A, MICAL3, FDXACB1, POC1B, GADD45G, MAP2, RET, BCRP2, NPBWR1, KCNE1, UBE2Q1, ZNF185, SLC22A11,
DGKH, CNOT6L, TRPS1, MUCL1, TPH2, RBM46, DCTPP1, MIR1260B, SRSF1, WDR25, PRUNE1, MIR412, BCAP29, DHX35, ROBO2, NBN, GRIN2A, TMEM51-AS1, TBX3, PROKR1, CLIP1, MIR124-3, SH3RF3, PTPRCAP, COL26A1,
ATP6V1A, SLC39A14, HERC5, RCCD1, TMEM106C, CABLES2, CERS1, RNF216P1, CCND1, ELOF1, MAP2K1, ABLIM3, CYP1B1, SLC12A9, OTUD3, NHEJ1, MS4A8, MYCNOS, FLNB, NFKBIL1, LINC01550, PXDN, CILK1, TLN2, ASAP2,
MYCL, GRB2, CBLL1, FST, CLSTN2, MIR4687, RNF7, TDRKH, TRAPPC3, MYO15B, ITGA2, KCNJ8, PDZD9, CD8A, GIMAP8, TCAF1, MORC2-AS1, TNFRSF25, MYH16, TTC13, DLX3, LOC100505658, LOC100507140, CTTNBP2NL, TLCD1,
ITGA9, LINC00475, CD274, HROB, PHF7, BHMT, C1orf21, KRT18, PLEKHG2, ENC1, EID2, NFKBIA, SEMA6A, ALDH3B1, FGD6, NPY5R, ZNF219, LKAAEAR1, POU2F2, ANXA2R, LOC283194, TOR2A, CCDC88C, PRPF18, KAZALD1,
ARG2, RHOC, PIGO, ST8SIA1, PHOSPHO2, PRIMA1, PRIM2, ACBD4, TRIP10, ALG10B, PRRC2C, IRGM, CDC26, SLC38A1, TTC31, RTL9, PLPP6, RAC3, WFDC9, ANKRD2, COPZ1, YTHDF1, MIR3925, CSF3, OPRM1,
SLC33A2, ADRA2A, ENKD1, ESPN, PPP1R14D, ACKR3, SYS1, DRG2, ARHGAP27, ASCL2, PLXDC1, SVIL, PRICKLE1, TM4SF18, IRS1, POLR3B, IL6, CEP104, FIGLA, RNU5D-1, SCAI, MIR4683, DPH1, LOC100505478, PCBD2,
SFR1, SLC39A13, TMEM158, MRPL23, LSG1, CHST11, CEP43, SYNM, PMPCB, MIR1322, CST9, RNF150, CSRNP1, DEFB132, MED13, DOCK3, CNNM2, FAM89B, SOX11, UBE2L6, MYOM3, SOX13, KATNBL1, GPRASP2, C19orf12,
SLC43A2, COIL, CDC40, REPS1, MPV17L2, PRDM16, CERCAM, HAO2, SSBP3, TLCD3B, XKR9, NR6A1, ARL4A, PXN, TSEN54, SIGLECL1, GLIPR1L1, PDS5B, TSLIG3C, MAP3K5, PCDHA8, NUDT8, AIPL1, NME1-NME2, CSHL1,
DDAH2, ABCA17P, RP9P, CYC1, ISCU, KCNK12, SLIRP, PCDHB14, KCNG3, HECTD1, RAP2C, RERG, C15orf40, ZSCAN10, LCAT, SIRT5, GJC3, LXN, MAFA, ERMN, RALA, TESMIN, SBK2, MIR410, PLD2,
MRGPRG, ISG20, CAAP1, ARL6IP1, LOC100128076, NOB1, BNIP1, MIR4678, RNF24, SACK1D, EPHB6, KMT2D, NUDT15, NAA50, KLLN, DNAAF2, TMEM272, GRM8, SYCE3, MIR3128, MINDY1, ZNF607, PGCKA1, ZNRF1, ADORA2B,
TBKBP1, LINC03103, FES, TIMCC, ICA1L, AHSG, MIR2861, PINX1, TMC5, ZNF746, LSM11, SH3GL1, EPHA6, SCAP, KCNK5, CCER1, CBLN2, IER2, SLC19A2, CAPRIN2, HTR1A, CARMIL2, ADPGK, IL12A, SLCO3A1,
ISCA2, LIN7A, LOC730101, RSPH6A, ERP27, MORF4L2, SLC44A1, ARHGEF16, ADIRF, HNRNPUL1, ANKRD6, GLOD5, TATDN1, EPB41L4A, PRPF38A, ENDOV, GLIPR1L2, SLC4A8, LRRC4C, UBR7, FAM216A, C1QA, DAAM2, EPO, NEMF,
ELL3, PTPRE, BBS5, SPAG9, DCAF15, SH3GLB2, ZFAND4, GLTPD2, FYB2, EPPIN-WFDC6, PADI6, FGFBP2, CDS2, MIR202, OPTN, CENPB, GREB1, SNORD124, THBD, PROM2, CTNNA3, AP3M2, TMEM109, PLK2, PTGR1,
ARL2-SNX15, VDR, HPGD, LETMD1, AGT, CACYBP, PCDHA11, ZNF114, SLC47A2, CREB5, ZNF3, DUSP23, YPEL2, LACTB2, BCL11B, CENPS-CORT, LOC256880, TRIM5, GPR37L1, RADIL, BARX2, TEDC1, SLC9A4, LYPD6B, NPPC,
DOP1A, HAS2, CCDC148, EPHB4, SERPINE2, ATP6V0E1, CASTOR1, BLTP3A, NR2F2, EVI5L, MIR4488, MIR101-2, UPK3B, PDK2, DPP9, GLI1, KCTD6, ANKRD36, MACROD1, MARVELD2, TBL1X, DHRS7, XTBD1, CDH1, TMEM184A,
ACAD11, GLRX2, GRAMD1C, DEAF1, CC2D2B, FAM217B, CYREN, TMEM127, SLC25A24, JAG1, WDR87, RDH5, GORASP2, ZNF703, NDUFAF4, NUSAP1, SEC31B, GPRC5B, PARP3, TGFB3, PRPF38B, MIR1538, TMT1B, TTLL4, UQCRQ,
MLF2, MMP11, WDR89, MERTK, ATG16L2, ESYT1, LATS2, AQP7, SPEF1, LINC01588, APOB, ANAPC2, CD63, CA1, PCDHB9, RGS4, JUP, ANKRD17, ZNF491, LRCH1, ST13P4, PAX2, SMAD2, ACTR1B, ZNF148,
C1QL4, MGRN1, SOAT1, APOBEC1, BRF2, FLRT2, ESRP1, CUEDC1, LOC63930, MAOA, IRF2BP2, A2ML1, KLHL3, CALB2, GRHL2, H2AC20, MAP1LC3C, PCDHB16, NFAT5, SOCS1, TAF6L, LOC100505666, CYP46A1, MT1IP, CLDN4,
NCOA4, ATM, GDPGP1, PSMD3, APP, HS3ST3B1, SELENOM, NEURL3, EXOG, ELF3, WDR73, KLF6, ACHE, SEMA5B, POLI, KLC2, INKA1, STX3, CRKL, COL8A2, KISS1R, ATG16L1, MIR4253, MGARP, CD6,
H4C2, C9orf163, MIR589, SLC36A1, CDC37, PLEKHF2, LRRTM3, NDRG1, SLC2A4, ATP5ME, PCDHB11, GSTA4, VEGFA, CIB1, LOC100507373, KCNK15, ATP5F1D, COL14A1, IFT56, ATL1, FGF18, KCNJ6, GASK1B, MYOCD, TRMO,
PXK, PCDH1, PIGC, GMPPA, GALNS, SYT12, TGM2, CDK14, HRK, MID1IP1, CHMP4C, HS3ST1, ADSL, ETV6, CCR5, NDUFAF6, TAFA2, DIRAS2, WWTR1-AS1, PRSS27, LINC00239, SRGAP3, PNPLA5, TIGD2, LINC01600,
NEK7, AHSA1, B4GALT7, BCL6B, SAT1, NPDC1, XRCC5, UBE4B, MIR4801, PRPF4, SCARNA20, DGKA, MAGI1, PPP2R5E, PCDH12, ZNF786, NECAB2, GOLM1, PAX5, DHRS4-AS1, SF3A2, SEPTIN4, SMNDC1, C1GALT1, PRKAB2,
ZNF385D, MYO5B, BECN1, PTPRJ, ATP6V0D1, C1RL-AS1, UQCC2, C6orf89, MBNL3, POLR2J4, RFPL3, WWC1, HBEGF, BICDL3P, MISO1, NPAT, TFAP2C, MS4A15, RTN4RL1, SH3BP5L, KL, NABP1, AVIL, ZNF251, GSE1,
LINC01963, DFFB, MARCHF7, MIR409, H2AC21, EFNB1, CATSPERG, SEC61A2, FUBP1, GGCX, MATCAP1, CDH18, MIR4672, ZBTB39, RNF43, TRIL, SLC16A6, DCUN1D3, OPN5, CAV1, RPL39L, POM121L2, KIFC2, SOS1, HNRNPLL,
MIR1181, PPM1H, MED11, ZMYND10, ZBED6, LINC01011, BLTP2, KAT2B, SUDS3, AFTPH, MAP6D1, PARP14, KRTAP5-10, C3orf49, CA14, ADAMTS16, ELFN2, TSPAN17, MAP3K1, CLDN2, CFAP251, MGC12916, RHOF, ZFYVE9, RORC,
STEAP2, UCHL3, PLXNB3, LOC100507600, MIR1245A, SLC61A1, WDR19, SORL1, LOC284294, MIR4787, CCDC163, MRM1, PDSS2, DNER, SEPT5-GP1BB, XPR1, MIPOL1, CD276, STRA13, XDH, SEPTIN6, LINC00111, DTWD2, MB21D2, MZT2A,
MINPP1, GLTP, FOXA1, SH2D5, MTERF1, USP13, SPTSSB, MAPKBP1, LINC01465, CCDC6, KIF20A, PRAC2, INSRR, OCIAD2, FERMT3, ARPC3, GON7, NPR2, VPS18, SNHG20, SPECC1, ABHD14A, PAK6, SCNN1G, PGLYRP4,
FAM184A, PRDM1, SULT2B1, ZFAND6, QRFP, FFAR1, TM7SF2, GPR142, APBB2, MALAT1, IER5, MIR4698, MIR4677, SLC27A4, PKP4, CASK, C12orf42, BAMBI, H2AX, MIR4686, MIR130A, CEBPD, APOA5, AHCYL1, LOX,
CRYZ, GDPD2, PFKFB4, PPP3CA, TPST1, BIRC7, USO1, AZIN1, SLITRK2, CD160, TPD52L1, CHPF, HYAL2, CHD1L, ARHGEF12, FAM47E-STBD1, PCDHB6, CYB5R1, SUFU, SGK3, SLC6A6, EFEMP1, LINC00466, MYO7A, TCFL5,
SH2D3A, TMEM82, C1QL3, GDF9, C3orf36, FLJ33534, DHRS4L1, CCDC69, AKR1B15, NTS, TM7SF3, RYR3, IRS4, MIR3167, LENEP, LOC344967, INPP5K, SYTL2, ATAD2B, PHLDB1, PCP4, ZNF462, CNTNAP4, BRWD1, MIR541,
CDAN1, PRSS48, COL12A1, HMGB3P1, ZAR1L, TRIM14, UBE2G1, GAA, CLU, FLVCR2, LOC391322, ANXA4, TCP11, MIR3678, AKR1C2, KLHL22, UNC79, AHCY, PEX26, ATG13, IRF8, RRAGB, MIR3663, RILP, PTEN,
SPRR1B, STX10, H2AZ1, ARHGAP22, MIR630, MTFP1, GNPTAB, PTK6, POU2AF3, VSTM2L, DUSP13B, TAF3, PTPRT, COMMD2, KPNA3, TMEM121, SEPTIN7, HEBP2, DCAF5, ULBP3, CXCL12, PLCL1, P2RY2, NAPA, NIPAL1,
KCNB1, KDM7A, TIMM44, IFT46, ZNF706, TP53, ORC4, DDX6, FRAT2, MYH7B, SYNPO2, ARMCX6, MIR4266, TSC22D2, USP42, LOC100128531, SCGB2A1, SLEAR, FGFR2, ALKBH2, BICD2, INTS7, TTC19, ANKRD20A5P, SLC16A1,
EPB41L4B, GMPS, TBC1D4, RRP8, OLFML2B, SPOCD1, NUDT3, STPG1, C11orf86, MAT2B, PAX9, WWP1, GATA6, COMTD1, BASP1-AS1, DUSP5, LPIN3, CCR1, NRTN, KIF14, RBM24, ANGEL1, EI24, GLRA2, TRIM45,
MIR141, ATXN7L3B, HPX, SEC62, LRP4, CPLX2, C1orf52, GPR68, KCNS3, TFEB, IL20, ADAM32, JUND, PSMB4, ZNF687, MTMR4, ZHX2, GBA1LP, MIR193A, CDK2AP1, TRPV2, TSC22D3, ATP8B3, CIMIP5, COXFA4L2,
MIR449C, GAS2L1, BCAR3, HES3, FAM110C, AMIGO2, NCCRP1, LHFPL7, TMEM134, MMP16, MND1, GATAD1, LOC100128164, LLGL2, FAM53B, NUDT19, HES1, CARMIL1, DEF8, SLC6A4, EML5, MGAT5B, ARHGAP24, NPFF, MIR3960,
SLC26A2, PRDX5, UBE2G2, MIR601, TLR3, PPP2CB, WNT7B, KCNA7, STAG2, CENPS, RIGI, GAD1, MIR618, NMNAT1, N4BP3, GCG, IGSF11, PITPNM1, AP4B1, ZBTB21, ASB12, LNX1, ASNSD1, ALG10, MBTPS2,
BRAP, RPL10A, DAAM1, MEGF10, RAB9A, MIR4262, NFASC, USF2, LOC647323, UBE2T, MIR3155A, SDK2, HIC1, TDRD7, ZGPAT, EDN2, CFAP52, AXIN1, MIR449A, PSMC4, MIR4323, MIR770, RNU5E-1, RAD51D, MIR4794,
TPBG, TINF2, NME1, ERCC4, UQCR11, EPHA10, DAPK3, VPS33A, EGFEM1P, KCNT1, ESS2, PELO, SLC60A1, UMODL1-AS1, HOXC10, CDK17, RELT, CCPG1, MECOM, JADE3, INKA2, STK32B, ISLR2, ZNF700, REV1,
C1QC, DCLRE1B, NPY1R, FLT3LG, GLIS2, PIGV, ITGA10, MB, PABPC1L, RNASE7, SMIM29, SCN3A, CCL1, CFAP206, SLC11A2, WNT10B, NADSYN1, MRPL39, PPP6R2, TERC, ATOSB, GNAI1, BRI3BP, SRRM4, PRND,
LEMD1, SLC35B1, ABCB8, MIR1293, HBQ1, PRKCH, CBX4, KIAA1549L, CDYL2, LCOR, SORCS2, ZNF503-AS2, HDDC3, COG1, MIR320B1, FASTKD4, MARK2, ZNF449, LOC643542, TNFAIP3, NDST3, MRPL30, PIK3CA, CDH15, IGFBP3,
CIART, MXD1, METTL25B, ATMIN, MIR567, PIP5K1C, CFTR, ASTL, MIR3654, SPTLC3, BAZ2A, PARM1, RPS26, MAMLD1, LMOD1, LOC284632, DEK, ELN, LRP11, EXD3, GLRA1, TGFB1, ADGRG6, SOD3, PCNA,
RAB3A, ENTREP2, TMEM51, ACAD10, SSNA1, IGF2, MORC4, EID2B, STK3, MIR4500HG, KMO, RESF1, MIR1915, AP3M1, IDE, MPZL1, MIR3939, DKK1, DDX20, PLPP3, IQGAP2, EFHD1, HACD2, HSD17B6, APBA1,
HAPLN1, MEX3B, C1QTNF8, SNRPD2, MIR3131, TLE1, UNC5CL, ZNF398, USH1G, MAP3K4, APOO, CPS1-IT1, NME2, SSBP2, SIPA1L3, LARP6, DENND2C, BRPF3, LOC730668, RPP30, TMEM105, RNF224, FSTL4, GPR108, FAM177B,
DIRC3, VKORC1, P2RY8, PPP1R3C, TGFA, HIPK2, LAPTM4A, PCDHGB1, FKBP10, RALGDS, BHLHE40, NKAIN2, EPOR, MCM10, TMEM102, ZNF804A, PLOD2, CPEB3, CADPS, PLEKHA5, ABT1, KIRREL1, CYB5D1, RPL27, DCLK3,
KRT8P41, BBS10, DPP3, ANKRD31, FOXO1, CCN1, LYRM1, LOC729609, PRKAA1, TSPAN15, REEP5, MIR4443, CACNA2D1, GAREM1, LNPK, PPY, LOC728084, P4HA1, EP400, ZNF821, MBD5, NELFA, LOC113230, TNFRSF14, LCTL,
RALB, MIR369, GAS1, LYST, LRRN3, DIPK1A, HYOU1, DNASE1, STK17A, FOXA2, HCG4, GDAP1L1, MIR3130-1, HOXD12, NPPA-AS1, IL27RA, PODNL1, NOXA1, SALL4, FRMD6-AS1, SORT1, MIR708, PIK3IP1, TMEM60, USP48,
CCDC97, STK39, ATP1B3, NSG2, EPHA4, PSCA, PLEKHJ1, TRIM13, SNAPC5, INSYN2B, MIR3155B, IRF2BPL, DACT3, RBBP8NL, WSCD1, NEK5, CPNE8, CCDC149, PEDS1-UBE2V1, ABTB2, BCAM, IL1RAPL2, SLC26A4, KPTN, MIR4429,
YAF2, ARID5B, LOC150776, LOC284080, RTCB, B3GAT2, GH1, TAS2R38, EGR1, COLCA1, IFT22, MC5R, ESAM, NECTIN2, TAMM41, TJP2, ZMYM2, LINC00518, QTRT1, MUC1, RXFP3, ACSS2, LZIC, KRI1, ATP6V1G2,
CHRNE, ARHGEF17, EPHA1, PNPLA4, ATN1, TAB1, CALHM5, MLLT11, HAS3, MED23, SLC7A7, MIR1245B, NT5C, ITFG2, VPS37D, PRDM8, P2RY11, PLA2G4B, ECE2, CA2, C1orf220, OMA1, RPS6, RND3, SNTA1,
IAH1, LINC00229, CCN3, SNORD139, SIX5, NFKB2, MIR1238, SERF2, USP12, GDF1, CA11, C4orf36, PTDSS2, LRATD2, GIMAP5, MIR646HG, RNF215, ZBBX, MIR92B, RTN4, DGAT1, SMG7-AS1, TIPE2, CASP7, ARL5C,
SYNJ2, PPM1G, WNT2B, ASF1B, PCBP1, ZBTB45, CALCB, PCDHA6, TAF1B, TMTC2, VEZT, PIK3R1, POLDIP3, LOC644838, TTC21B, PXDNL, KLHDC8B, FRA10AC1, CCDC144CP, EFNA4, ABCA1, ARL2, CD209, BTG2, WFDC10A,
IFI35, TOMM6, B3GNT7, TYW3, MAN1A1, TLE3, LOC100507577, HGFAC, CASKIN2, TM4SF4, NOTUM, ODAD1, RBBP5, UBXN1, TLCD4-RWDD3, FGF1, BATF2, PRG4, FAM225A, FBXO31, OXTR, MEAK7, ZZZ3, FAM225B, CFAP276,
RGS6, PGLYRP2, BTBD18, RAN, EPPIN, PRKCE, SERPINA7, ABCA3, ZNF20, NOG, FCHO2, COX7A2L, TRIM4, PLA2G4D, EGR2, UST, YBEY, ELF5, BTG1, CITED2, CCDC110, MMACHC, GNA14, SMYD5, PRDM10-DT,
CEBPE, CEP135, SNORA24, RIPOR3, CCDC142, BTBD17, CFAP410, ALG1L1P, SNORA70, PKNOX2, GATA3, SERTAD3, OIP5, RASGRP1, EPHB3, HIF1A, UPK2, H2AC25, PIEZO1, SCN2A, DLX2, LRRC3, HSPA2, DTWD1, TAFA3,
VIT, NCEH1, IFNW1, METTL5, AADAT, PRICKLE2, STARD10, KLRC4, FEM1A, FXYD3, ELMOD2, TCEAL1, ALG3, MAML2, FRMD3, GNAS, SPEG, VNN1, HCG25, P4HTM, PLXNA2, ZNF354A, SPNS1, XXYLT1, KLRC4-KLRK1,
FXYD7, WNT11, TBC1D14, MXI1, CSMD3, FIS1, SLC35E4, ATP7A, RGMB, EEF2K, EEF2, WNT9A, CLDN1, CCDC80, SPINK7, ZNF25, MIR3130-2, BCAS4, ATP5MC2, GGT7, RFFL, CAPN13, PEX5, EEIG2, RAMP1,
SLC5A5, FBXO16, LAMC1, INPP4B, PTTG1IP, MAP1LC3B, PPL, DEPTOR, CDK3, CDK9, MAPK1IP1L, GCLC, LYN, MYO1D, SLC25A5-AS1, PDE5A, PRSS35, SPP1, OVCA2, YWHAG, CCDC175, FNDC5, TP53I3, PRSS56, TRIM8,
ZSWIM7, SETBP1, STK38, PANK2, H2AZ2, ZNF616, AMPH, VMO1, GRK2, TYRO3, GPX8, PRNT, FOXS1, ADNP, SMCO4, PITPNC1, ESR1, SH3KBP1, RSKR, OLFML3, RNF152, MTF1, UBE2A, BEND6, RASSF5,
GEM, MIR129-1, LSMEM1, GNAT1, SNORD83A, EIF2S3, MORN3, LINC02913, MREG, KRTAP5-5, DSCAM-AS1, SCAF8, BDH2, SLC34A1, ADAMTS19, PNRC2, AGFG1, FMO4, PSMD9, CDH10, GAB2, ZPBP, WASF1, KCNK13, NIPAL3,
STAG1, LINC00482, FHOD3, FXR1, ACTR1A, FOXD2, CCDC150, TMEM114, NPC2, RWDD3, RUSC2, PYGB, NTRK2, BEX5, GALNT13, LYPD6, MYO5A, COL1A2, GRN, UBE2H, TLR6, BCL2, NOP53, TCEA2, MIR145,
NES, DDX55, RP9, PNISR, DPAGT1, FLRT3, CCDC83, ZSCAN2, HARBI1, TMBIM6, NFIB, JRK, SFTPA2, ANKRD50, BTBD7, STX8, DEPDC1B, LURAP1L, ILK, ISY1-RAB43, H3-3B, TRPC7, ZCCHC4, ZNF750, RRP9,
TRAF4, CXorf58, ST3GAL5, VTA1, LOC100507194, NYAP1, F5, NFATC4, LOC100130987, DYRK3, SNORA11B, ENOSF1, ICAM1, NEDD4L, SLC26A10P, UNKL, MIR3185, MRPL38, MIR2277, HEPACAM2, MIR4739, TEKT4, CDKL4, EIF3F, LINC03033,
VCAN, CITED4, LMO1, STX16, GPN3, GPR156, MIR4784, B4GALT4, BPI, KITLG, SLC22A23, MIR449B, SLC2A13, SPR, ABHD13, PCDHGC3, POMK, CCSER1, RAB13, WARS1, MACC1, DDX47, MIR345, SPDL1, FERMT2,
ELL, PSTK, RALYL, SLC14A2, RUSC1-AS1, BMP1, DENR, TMEM95, LRRK1, HECW2, CPZ, RGS7BP, MARCHF5, TMEM74B, TMPRSS9, UQCC4, YARS2, PRDM10, AJAP1, EPHB1, RGL2, RAB8A, MIR4761, KCNE2, ZDHHC8BP,
TNNI2, MFF, HAX1, TNNT3, ZNF783, SLC25A1, PAFAH2, GULP1, GUCY1A2, TESC, LOC100506474, MDP1, UNC13D, SUPT4H1, COXFA4L3, RSAD1, MIR4712, IMP3, PLK3, MIEN1, LINC02870, C3orf18, CDIPT, C5AR1, PTPRF,
CELF1, SRGAP1, CALM2, SLC24A3, SLC25A45, PRDM9, GALK1, LPGAT1, AP4E1, SIAH2, EMP2, ACE, TCF7L1, SDK1, GDF5, LOC554223, MUCL3, MAP7, CHCHD10, CLASP2, MIR4652, VANGL1, TAS1R1, TCAM1P, FUT8,
OMP, DYNLL2, TMEM31, PPP1R3B, ELAPOR2, ENOX1, WDR38, ERMP1, DDX23, COL22A1, DUSP11, CNOT11, GMPR, ASGR1, HS1BP3, LOC284950, ZNF772, CHD9, ALK, SLC2A8, NECAP2, TBX6, NCMAP, RRS1, RPL18A,
POLQ, ADAMTS17, MAN2A1, RGS3, MIX23, OR4S1, CCDC73, MZT2B, ZNF341, POC1B-GALNT4, TIPARP, TSSC4, DNAJB2, GALNT4, MIR100HG, FGF8, CDON, UNC45A, ELOVL1, ACTL10, SCUBE2, FIMP1, IGFBP5, SEMA3F, LOC100507217,
PLK1, FMNL3, ANKRD53, MIR4645, SPAG1, RPRM, USP43, GUSBP5, PHLDA1, LRRC1, LOC100287042, FRS2, PCDHA7, CEP70, LRATD1, NOL9, RUFY4, PCBP3, LTBP1, LCE1F, ANKRD39, KCND1, BTN2A3P, DUSP1, TH,
MIR138-1, TRIB2, KCND3, TMEM92, SPART-AS1, CLUL1, FATE1, S100A1, GINS4, TBC1D21, C12orf71, TMEM266, MATN2, MIR1252, DNAH7, TBC1D10A, PIGZ, ASIC1, ALKBH8, PRLR, ZNRD2, SCAF11, SENP3, SLC39A8, PHLPP1,
COMMD7, CRH, DCTN6, LSM4, DCTN1, AGAP2, MOB3B, APLN, DIPK2A

Gene list: RAD21_MCF-7_hg19_2
